# Townes-Brocks syndrome

Organism: Homo sapiens
Source: DISEASES (Jensen lab), knowledge channel; confidence from 1 to 5

A syndrome that is characterized by imperforate anus, dysplastic ears often associated with sensorineural and/or conductive hearing impairment, and thumb malformations.

Genes annotated directly (1):
- SALL1 (spalt like transcription factor 1): confidence 5, MedlinePlus

Identifier: DOID:0050887
Synonyms: anal-ear-renal-radial malformation syndrome; deafness-imperforate anus-hypoplastic thumbs syndrome; imperforate anus-hand and foot anomalies syndrome; imperforate anus with hand, foot, and ear anomalies; REAR syndrome; renal-ear-anal-radial syndrome
Parent terms: is a autosomal dominant disease; is a sensorineural hearing loss; is a imperforate anus; is a syndrome; is a Multiple Abnormalities
